Organism: Homo sapiens
Source: ChEA3, GTEx co-expression library
Content: the 300 genes whose expression follows the factor's most closely across GTEx samples

Co-expressed genes (300):
PLA2G6, GOLGA8M, SLC4A5, CYTH2, FBF1, IFT140, SHE, TG, KATNAL2, PLVAP, TSHR, FOXE1, TBX22, CPAP, IYD, PAX8, ZNF19, TDRD10, PRTG, SELENOV, KNSTRN, MDC1, SPMIP8, NR6A1, PBX4,
DNAAF4, CRYGN, SETX, NUP93, SBF1, LNCNEF, TPO, FAM53A, EFCAB13, SLC26A7, IQCH, LINC01519, WDR90, SALL4, AK8, LINC01886, QRICH2, ZCCHC14, HHIPL2, SLC5A8, INPP5J, GPX4, COL23A1, CCDC178, POLI,
WDR93, LIPG, IFT88, GOLGA8J, SLC26A4, C16orf46, LINC01539, ZNF804B, KIF9, LINC01878, IHO1, NPAP1, INCA1, RGL3, TDRD9, LINC02036, IFT122, NKX2-1-AS1, DCAF5, CATSPERE, AKR1E2, ARHGAP28, PWRN1, TSGA10, NKX2-1,
CAPN11, LINC01508, IFT74, LINC01571, RSPH6A, CLBA1, LCN12, CEP112, ZNF541, CFAP251, ZCWPW1, EPOR, SAYSD1, EIF4G3, PKHD1L1, SLC25A3P1, MIR3907, LINC01142, SPATA20, ZBED2, MAJIN, ZNF433, FANK1, TTC12, TDRD5,
DNM1P46, STPG3, DMRTC2, LINC01704, PLAAT5, RNF17, BAG6, CCDC158, GGA1, GLB1L, BRD2, MEPCE, EFCAB6, ACR, GRK1, DMRTB1, CCDC172, NFRKB, PROSER2-AS1, BRD8, TTC21A, SWI5, MROH7, PIH1D2, ZDHHC1,
TDRG1, MEIOB, DDX4, TERB1, AHI1-DT, KCTD19, LEKR1, FKBP6, PPP1R13B, RBM46, INHBB, DCAF1, CCDC157, GEMIN4, RBMXL2, KRABD1, DDX43, SHISA2, EXD1, POMT2, RMST, FAM228A, KIF27, WDR87, SMC1B,
C5orf47, BOLL, RBM44, DNAI7, CCDC87, IQUB, SRRM2-AS1, ASZ1, HORMAD2, C1orf56, YBX2, SYCP3, LEF1-AS1, LINC01019, LINC01206, TTC7A, DCAF4L2, ADAD2, SYCE3, TCAM1P, DYNC2I2, SRRT, STK31, LCA5L, SYCP1,
ATP8B5P, NUP210L, WDR62, EP400P1, DSCR8, LINC00930, SLC25A29, LINC00865, TSPYL6, CEP162, ZC2HC1C, PRPF40B, PLEKHG4, COX8C, IQCN, PIWIL2, SPATA22, NUP98, LRRC37A3, MOV10L1, KLHL14, ZPBP2, PCM1, FAM225B, SPESP1,
LINC02901, PCSK4, LRP8, SYNGR4, TMEM225B, DAZL, PJVK, SLC25A31, LINC01838, LINC00837, TBL2, PPM1G, PFN4, SHCBP1L, HHEX, LINC00567, LINC00661, C2orf92, PHF7, DUSP15, AGBL5, MFSD6L, LRRIQ3, LINC01015, LIAT1,
TUBA3C, SPACA9, LINC01606, LINC01444, SYNE2, AURKC, SUGP2, CCHCR1, SSX3, MDH1B, HSF2BP, DRC10, SPINK2, SPATA8, NUPR2, TTLL10, DLG1-AS1, MEIOSIN, ATRIP, COX6B2, PRDM9, FMR1NB, STKLD1, SYCP2, TMEM239,
PACRGL, RPL10L, OAZ3, ABHD1, DNAAF8, PRPS1L1, SYCE1L, KRT18P55, LINC00477, FNDC11, TEX101, ZPBP, TPR, FAM186B, MAEL, ACRBP, TOPAZ1, UBE2E2-DT, SAMD15, OSBPL10, SPATA33, NRAV, HDGFL1, CCDC116, NAA11,
HORMAD1, CCDC121, ZNF114, ALKBH7, C9orf43, ZMYND10, STAG3, RBAKDN, ACTL7B, SPATA7, TSGA10IP, HSF5, C16orf95, CATSPERG, H1-7, PRR23A, TKTL2, SLC6A16, MEX3B, MEIOC, DCAF4L1, KDM4D, CHCT1, C20orf141, PSMA8

Transcription factor: DMRT3 (doublesex and mab-3 related transcription factor 3)
